tubulin N-terminal-methionine acetyltransferase activity
Macaca mulatta, Gene Ontology annotations

Catalysis of the reaction: acetyl-CoA + N-terminal L-methionyl-[tubulin] = CoA + H+ + N-terminal N(alpha)-acetyl-L-methionyl-[tubulin]. The N-terminus of both alpha- and beta-tubulin are acetylated.

Identifier: GO:0120519
Synonyms: tubulin N-terminal N-acetyltransferase activity
Parent terms: is a protein-N-terminal amino-acid acetyltransferase activity
Aspect: molecular function
Evidence codes: IBA biological aspect of ancestor; IEA electronic annotation

Genes annotated directly (1):
- NAT9 (N-acetyltransferase 9): enables, IBA; IEA
